Organism: Mus musculus
Source: Mouse Genome Informatics, Mammalian Phenotype annotations of single-gene genotypes

Genes whose perturbation gives this phenotype (2):
- Fah (fumarylacetoacetate hydrolase): Fah<tm1Mgo>/Fah<tm1Mgo> PMID:7545495
- Pparg (peroxisome proliferator activated receptor gamma): Pparg<tm2(tTA)Yba>/Pparg<+> PMID:17921248

Further genes annotated to more specific terms (1):
Serpinf1

Phenotype: pancreas hyperplasia
increase in the number of normal cells in normal arrangement in the pancrease, typically resulting in increased size
Identifier: MP:0009110
Synonyms: hyperplastic pancreas; pancreatic hyperplasia
Parent terms: is a enlarged pancreas
Child terms with annotated genes: exocrine pancreas hyperplasia (1)
